GO term: effector-mediated activation of host programmed cell death by symbiont
Species: Arabidopsis thaliana
Database: Gene Ontology annotations
Description: A symbiont process in which a molecule secreted by the symbiont activates a programmed cell death pathway in the host to suppress the host innate immune response. The host is defined as the larger of the organisms involved in a symbiotic interaction.
Identifier: GO:0034055
Synonyms: effector-mediated activation of programmed cell death in host; effector-mediated induction of programmed cell death in host; positive regulation by symbiont of host defense-related PCD; up regulation by symbiont of host defense-related programmed cell death; up-regulation by symbiont of host defense-related programmed cell death; upregulation by symbiont of host defense-related programmed cell death
Parent terms: is a symbiont-mediated activation of host programmed cell death; is a effector-mediated suppression of host innate immune response
Aspect: biological process
Evidence codes: IMP mutant phenotype

Genes annotated directly (1):
- AT1G80280 (alpha/beta-Hydrolases superfamily protein): involved in, IMP PMID:37648267
